# neuroblast fate commitment

Organism: Drosophila melanogaster
Source: Gene Ontology annotations
Aspect: biological process
Evidence codes: IDA direct assay; IMP mutant phenotype

The process in which the developmental fate of a cell becomes restricted such that it will differentiate into a neuroblast.

Genes annotated directly (3):
- ham (hamlet): involved in, IMP PMID:24630726
- osa (osa): involved in, IMP PMID:24630726
- zld (zelda): involved in, IDA PMID:34887421

Further genes annotated to more specific terms (31):
abd-A, ac, amx, ase, brat, Cph, CycE, da, Delta, Dr, en, hb, hkb, ind, insc, inv, Kr, kuz, l(1)sc, mam, mid, mira, N, neur, nkd,
pros, run, sc, spen, stau, vnd

Identifier: GO:0014017
Parent terms: is a cell fate commitment; part of neuroblast differentiation
Child terms with annotated genes: neuroblast fate determination (27); neuroblast fate specification (4); asymmetric neuroblast division resulting in ganglion mother cell formation (2)
